Disease: tall stature-scoliosis-macrodactyly of the great toes syndrome
Species: Homo sapiens
Database: GenCC gene-disease validity submissions
Identifier: MONDO:0014401

Genes (2):
- NPR2 (natriuretic peptide receptor 2): moderate (autosomal dominant, Ambry Genetics); strong (autosomal dominant, Labcorp Genetics (formerly Invitae)) PMID:22870295 PMID:23827346; supportive (autosomal dominant, Orphanet) PMID:22870295
- NPR3 (natriuretic peptide receptor 3): supportive (autosomal dominant, Orphanet) PMID:30032985
